Transcription factor: ZNF286B (zinc finger protein 286B (pseudogene))
Species: Homo sapiens
Database: ChEA3 tissue library, prostate
Content: genes co-expressed with the factor in samples of this tissue

Co-expressed genes (300):
SCIMP, VDAC1P8, LRRC74BNL, FER1L5, SENP8, DUSP19, LASP1NB, PKD2L2, SUGT1, LILRA6, LRRC37BP1, ZC3H10, TMEM132B, FRG1HP, SIGLEC14, PARGP1, RPL3L, GPR65, NKAPP1, UBE2Q2P2, AAMDC, RP3-454G6.2, AC008132.13, CCDC175, KIF27,
SPAAR, DNAAF4, RP11-726G1.1, UBE2Q2P1, SUZ12P1, LINC00674, RP1-37E16.12, RPL23AP52, RP11-848P1.9, IFT38, ZNF573, CCDC180, ERCC4, SRP54-AS1, RP11-89K11.1, AC000095.12, SLC71A3P, ZFP92, LILRA2, ZNF518A, LILRA5, SLC16A12, CTD-2026D20.3, ZC3H12B, SMIM8,
RPL23AP18, SUGT1P2, NFATC3, AC002429.5, AC025335.1, TANGO6, TPTEP1, AC016582.2, CTXND1, PIGBOS1, OR5BK1P, TPTE2P2, GCSHP3, MISFA, ADAM20P1, CSNK1G1, DASS-23B5.1, POLR1HASP, CEP164P1, TMEM191C, UBXN8, BMS1P2, RP11-834C11.7, OR4A40P, SLC19A3,
AC092835.2, PIK3R6, KCNJ13, TPTE2P5, MRLN, LINC00680, TAS2R12P, RP11-586D19.1, RP11-477J21.2, ZNF512, SEPTIN7P6, ZNF705EP, ZNF705A, RP11-572F4.1, GLUD1P2, IDI2, HMGN2P20, IFNG, RP11-505K9.4, TMC3, ZNF969P, RPL13P6, SEPTIN14P19, SIGLEC10, ZNF154,
KCNE3, ZNF839, ACVR2A, RP3-370M22.8, RP11-480I12.9, AC005779.2, OR7E12P, ZNF345, ATP6AP1L, OR5BT1P, HNRNPCP2, TEX12, RPL23AP87, RP11-849H4.2, FAM153CP, LRRC37A6P, RP4-809F18.1, RNF186, CD99P1, HSD17B13, RP11-407P15.1, ACKR5, RP11-529H20.3, CYP19A1, CLCP1,
MALRD1, ANKFN1, CHST4, CCDC196, GRIN2A, ANKRD62P1, AC131097.4, ZNF383, RP13-210D15.9, STRIP1, AC004381.8, ZNF839P1, FAM161B, OR9K1P, ZNF267, ZFP90, RPL23AP51, CFAP92, PKD1L3, TSGA13, ANOS2P, ZNF718, RP5-1063M23.3, BMS1P17, CCPG1,
RP11-15B24.5, PCBP2P1, ENDOU, AL365273.1, RP11-212P7.1, SMURF2P1, RP11-402G3.3, HMGN2P27, RP11-795F19.5, RP11-605P22.1, FAM74A3, RGS9, OR7E126P, CTXN2, ANKRD18CP, ALG1L2, RP11-403I13.4, CLEC19A, ZNF583, NBPF1, STAB2, DEFB109B, RP11-100G15.10, RP11-113C12.4, SPECC1L-ADORA2A,
METTL6, XX-CR54.1, RP11-342A23.1, RP11-157L3.6, RP11-303G3.6, RP11-84A14.6, RP11-586K12.13, BBOF1, LMO7DN, RP11-495P10.10, HSFY2, MOXD2P, RP11-433C9.3, CYP2G1P, EEF1DP7, RP11-815J4.6, RP11-15B24.3, BCORP1, FBXL13, RP11-322N21.2, RP11-1223D19.1, OR8T1P, ADGRE1, RP11-481L19.3, FILIP1,
CC2D2B, ANTXRLP1, BMS1P21, CLEC20A, RP5-937E21.8, RP11-382B18.5, AC025263.3, RP11-1221G12.2, RP11-192I24.1, ALPI, ENPP7P7, RRN3P2, GPR79P, FBXO24, NCOR1P1, DEFB131A, XX-FW81066F1.2, BPIFB9P, CCL27, RPL23AP11, REG3A, HAPSTR1, PARP4P3, HNRNPA1P62, RP11-343C2.7,
LRRC37B, AC055876.1, PPP1R2P1, OR5E1P, RP4-614O4.11, TMEM247, ADGRG3, CTD-2313N18.7, RP11-69H7.2, WFIKKN2, RP11-474N8.9, NR2E3, CTD-2547E10.6, MRPL35P3, GLUD1P6, PFN1P3, LDC1P, AP005242.1, CSH1, RP11-402G3.5, GS1-600G8.4, LILRA4, RP11-536C10.20, RP11-741G21.1, RP11-506K19.1,
RPL23AP53, RP11-497H16.7, PGA5, RP11-182J1.14, RP11-401E9.3, IGKJ2, CR848007.2, SSUH2, CSH2, CD33, ZNF23, CLDN34, OR6E1P, CSPG4P5, RP11-206L10.8, CTB-161M19.2, EEF1DP2, MS4A15, ULK4P2, RP11-508N22.9, TBC1D26, CHMP4A, CCDC33, RP11-403P17.5, WASHC2FP,
CATIP, GXYLT1P4, CYP4A26P, GS1-124K5.8, RBMY2BP, GOLGA8M, SIGLEC22P, DEFB109D, RP11-885B4.2, ENPP7P8, RP13-210D15.4, CTD-2285G11.1, RAB40AL, ATXN3L, TCP10L, FAM91A3P, OR2A1, RP1-172N19.1, PGBD4P3, TRGV3, SMG1P6, INHCAP, BMS1P3, RP11-77K12.5, SPTLC1P1
